Organism: Macaca mulatta
Source: Gene Ontology annotations
Aspect: biological process
Evidence codes: IEA electronic annotation

Genes annotated directly (2):
- IRAK2 (interleukin 1 receptor associated kinase 2): involved in, IEA
- IRAK1 (interleukin 1 receptor associated kinase 1): involved in, IEA

Further genes annotated to more specific terms (108):
- A0A5F7ZUX8
- ACKR5 (atypical chemokine receptor 5)
- ADAM10 (ADAM metallopeptidase domain 10)
- ADAM17 (ADAM metallopeptidase domain 17)
- ADIPOQ (adiponectin, C1Q and collagen domain containing)
- ANXA4 (annexin A4)
- APOA1 (apolipoprotein A1)
- ARG1 (arginase 1)
- AXL (AXL receptor tyrosine kinase)
- BIRC7 (baculoviral IAP repeat containing 7)
- C1QTNF4 (C1q and TNF related 4)
- CACTIN (cactin, spliceosome C complex subunit)
- CASP4 (caspase 4)
- CCDC3 (coiled-coil domain containing 3)
- CD40 (CD40 molecule)
- CD74 (CD74 molecule)
- CD83 (CD83 molecule)
- CDC37 (cell division cycle 37, HSP90 cochaperone)
- CSF1 (colony stimulating factor 1)
- CXCR4 (C-X-C motif chemokine receptor 4)
- CYLD (CYLD lysine 63 deubiquitinase)
- DCST1 (DC-STAMP domain containing 1)
- EIF4E2 (eukaryotic translation initiation factor 4E family member 2)
- F2RL1 (F2R like trypsin receptor 1)
- F6Y253
- FADD (Fas associated via death domain)
- GAS6 (growth arrest specific 6)
- GFI1 (growth factor independent 1 transcriptional repressor)
- GIGYF2 (GRB10 interacting GYF protein 2)
- GPS2 (G protein pathway suppressor 2)
- H2BC11 (H2B clustered histone 11)
- HIPK1 (homeodomain interacting protein kinase 1)
- IKBKE (inhibitor of nuclear factor kappa B kinase subunit epsilon)
- IL1RN (interleukin 1 receptor antagonist)
- IL36RN (interleukin 36 receptor antagonist)
- IL7 (interleukin 7)
- IRAK3 (interleukin 1 receptor associated kinase 3)
- ISG15 (ISG15 ubiquitin like modifier)
- LAPTM5 (lysosomal protein transmembrane 5)
- LOC720054 (heat shock 70 kDa protein 1A)
- MAVS (mitochondrial antiviral signaling protein)
- METTL3 (methyltransferase 3, N6-adenosine-methyltransferase complex catalytic subunit)
- MMP12 (matrix metallopeptidase 12)
- MMP8 (matrix metallopeptidase 8)
- MUL1 (mitochondrial E3 ubiquitin protein ligase 1)
- NAIP (NLR family apoptosis inhibitory protein)
- NLRC5 (NLR family CARD domain containing 5)
- NLRP6 (NLR family pyrin domain containing 6)
- NOL3 (nucleolar protein 3)
- NR1H4 (nuclear receptor subfamily 1 group H member 4)
- OAS1 (2'-5'-oligoadenylate synthetase 1)
- OAS3 (2'-5'-oligoadenylate synthetase 3)
- OTOP1 (otopetrin 1)
- OTUD4 (OTU deubiquitinase 4)
- OTULIN (OTU deubiquitinase with linear linkage specificity)
- PADI2 (peptidyl arginine deiminase 2)
- PALM3 (paralemmin 3)
- PARP14 (poly(ADP-ribose) polymerase family member 14)
- PARP9 (poly(ADP-ribose) polymerase family member 9)
- PRKN (parkin RBR E3 ubiquitin protein ligase)
- PTPN1 (protein tyrosine phosphatase non-receptor type 1)
- PTPN11 (protein tyrosine phosphatase non-receptor type 11)
- PTPN2 (protein tyrosine phosphatase non-receptor type 2)
- PTPN6 (protein tyrosine phosphatase non-receptor type 6)
- PTPRC (protein tyrosine phosphatase receptor type C)
- PYCARD (PYD and CARD domain containing)
- PYDC2 (pyrin domain containing 2)
- RAD51D (RAD51 paralog D)
- RBM47 (RNA binding motif protein 47)
- RIPK1 (receptor interacting serine/threonine kinase 1)
- RNF113A (ring finger protein 113A)
- ROBO1 (roundabout guidance receptor 1)
- SAMHD1 (SAM and HD domain containing deoxynucleoside triphosphate triphosphohydrolase 1)
- SH2B3 (SH2B adaptor protein 3)
- SHARPIN (SHANK associated RH domain interactor)
- SLIT2 (slit guidance ligand 2)
- SLIT3 (slit guidance ligand 3)
- SORL1 (sortilin related receptor 1)
- SPATA2 (spermatogenesis associated 2)
- SPHK1 (sphingosine kinase 1)
- STAP1 (signal transducing adaptor family member 1)
- STAT2 (signal transducer and activator of transcription 2)
- STING1 (stimulator of interferon response cGAMP interactor 1)
- SYK (spleen associated tyrosine kinase)
- TAX1BP1 (Tax1 binding protein 1)
- TBK1 (TANK binding kinase 1)
- TICAM2 (TIR domain containing adaptor molecule 2)
- TMC8 (transmembrane channel like 8)
- TRAF2 (TNF receptor associated factor 2)
- TRAIP (TRAF interacting protein)
- TREM2 (triggering receptor expressed on myeloid cells 2)
- TRIM27 (tripartite motif containing 27)
- TRIM32 (tripartite motif containing 32)
- TRIM41 (tripartite motif containing 41)
- TRIM44 (tripartite motif containing 44)
- TRIM56 (tripartite motif containing 56)
- TRIM6 (tripartite motif containing 6)
- TTLL12 (tubulin tyrosine ligase like 12)
- UBE2K (ubiquitin conjugating enzyme E2 K)
- USP18 (ubiquitin specific peptidase 18)
- USP25 (ubiquitin specific peptidase 25)
- USP27X (ubiquitin specific peptidase 27 X-linked)
- USP7 (ubiquitin specific peptidase 7)
- VRK2 (VRK serine/threonine kinase 2)
- WNT5A (Wnt family member 5A)
- XIAP (X-linked inhibitor of apoptosis)
- YTHDF2 (YTH N6-methyladenosine RNA binding protein F2)
- ZBP1 (Z-DNA binding protein 1)

GO term: regulation of cytokine-mediated signaling pathway
Any process that modulates the frequency, rate or extent of the cytokine mediated signaling pathway.
Identifier: GO:0001959
Synonyms: regulation of cytokine and chemokine mediated signaling pathway; regulation of cytokine mediated signaling pathway; regulation of cytokine mediated signalling pathway
Parent terms: is a regulation of signal transduction; is a regulation of response to cytokine stimulus
Regulates: regulates cytokine-mediated signaling pathway
Child terms with annotated genes: negative regulation of cytokine-mediated signaling pathway (54); positive regulation of cytokine-mediated signaling pathway (41); regulation of tumor necrosis factor-mediated signaling pathway (40); regulation of type II interferon-mediated signaling pathway (8); regulation of type I interferon-mediated signaling pathway (35); regulation of chemokine-mediated signaling pathway (8); regulation of interleukin-6-mediated signaling pathway (3); regulation of Kit signaling pathway (1); regulation of interleukin-2-mediated signaling pathway (1); regulation of interleukin-4-mediated signaling pathway (4); regulation of macrophage colony-stimulating factor signaling pathway (3); regulation of interleukin-17-mediated signaling pathway (1); regulation of macrophage migration inhibitory factor signaling pathway (2); regulation of interleukin-18-mediated signaling pathway (3); regulation of interleukin-1-mediated signaling pathway (4)
